CCK81
Homo sapiens, Harmonizome dataset CCLE Cell Line Gene Expression Profiles

cell line derived from large_intestine (Cancer Cell Line Encyclopedia)

Set type: cell line
Association: gene-cell line associations by differential expression of gene across cell lines
Measurement: gene expression by microarray

High expression (415):
KCNRG, CKMT2, SAMD5, WASHC3, SPATA33, PEX7, ECHDC1, HAAO, DNAI4, LRATD1, CASC2, BCO1, CASP6, LOC100507462, GOLIM4, SUPT4H1, SIAE, ALG1, UTS2, KHK, PNLIPRP2, MLXIPL, MTFR2, LRRC58, TRABD2A,
CNOT1, PDCD2, TACR2, CPNE6, CDHR1, LOC200772, KCNV1, ADCK1, DPEP1, AIFM3, BRCC3, FCSK, LTV1, HINT3, QTRT1, LRRC36, CMAS, ASB16-AS1, DNAH6, GPR15LG, EIF1AX, AMELX, CPNE7, MLEC, BECN1,
BANP, MTIF2, SULT2A1, DHRS4-AS1, RBP2, BCAP31, CFAP52, PANK1, MAOA, ABCB1, REG3A, AGMAT, IGHV3-73, RABL3, SF3B5, TIMCC, IDI1, FBXL8, FOXD2, SATB2, RASL11A, SMPDL3A, GK5, WDR90, CFAP263,
STOX1, PDIA5, METTL3, CAPN12, SRPK1, XPNPEP3, ELOB, PUS1, OIP5, MYRIP, CMC1, GTF2A1, FDFT1, PIWIL1, KRT3, MVD, SPG7, H4C3, C6orf120, REG1A, PAH, REEP6, MED14, TMEM52, CFTR,
FLJ30679, L2HGDH, EPHX2, TMEM144, COX4I1, PCSK9, GIPC2, UBAC2-AS1, SNHG9, ESCO2, SLC9A3-OT1, TST, RBBP7, MT1G, ADAT2, CASP5, NAT8B, DPM3, SYCE1L, TRAPPC6A, GALE, ANKS4B, TFCP2, AHI1, OVOL1,
LY6G6D, GATC, ZNF169, IFT74, IDH1, LGALS4, NR1I2, LZTFL1, YBX2, ABHD13, SMIM19, RNPEP, IFI30, PSMG1, IFT172, REPS1, KRCC1, CAMSAP3, SPATA17, LCN15, NSDHL, HNF4G, NOLC1, NAA50, CFAP92,
LOC100507537, NUDT16, ZNF852, ELAC1, ZMYND12, NSMF, ATOH7, TMEM170A, AKAP14, SUCLG2, MPP7, CEL, ADRA2C, PIGF, DNAAF11, FAM117B, NDUFS1, DCAKD, CTTNBP2, MAPKAPK5, ZNF789, TMEM50B, WDR12, ZSWIM5, CES2,
CDX2, AK7, SOD1, NPC1L1, IDE, DHRS11, AFG3L2, FCAMR, TRMT11, POP5, STYXL2, SNHG10, NEK2, NMNAT1, NRARP, ABRACL, TTPA, LOC100289361, NAT8, MPV17L2, GAL, FSAF1, KIF9, MIS18A, TELO2,
DNAH7, LOC100507316, PMFBP1, NT5DC1, LRPPRC, FUT6, SPRYD7, GABRR1, POLR1C, DNPEP, THRA, MYH4, TPR, CDC42EP5, SSB, DPH2, SHISA8, ERN2, ADD3, HUNK, CEP76, KCNJ2-AS1, USF3, DNAAF10, MRPL16,
IP6K2, AXIN2, SCML4, CYP4F2, COX20, ASB4, NIP7, CYP2J2, TTLL12, TYMSOS, FABP1, PNPLA1, AKAP3, PHF7, PGRMC1, NXPH3, PPIL4, LATS1, DIP2C-AS1, MUC13, PLA2G2A, GUCY2C, OOEP, SLC26A3, LOC100506125,
TEDDM1, THRAP3, MCRIP2, MTRES1, FGF23, BTC, PPIG, ZNF511, MMACHC, PRPF39, LOC100506286, NOXRED1, PSMB1, ACAA2, OLFM4, FAM3D, POF1B, ATOH1, ACSL6, GGACT, UQCR11, ENOSF1, GSX1, CDPF1, DUS1L,
CPNE9, AKR1A1, PRSS30P, ADH6, UBE2N, ARSD, AOAH, OR51E1, CCNT1, UTP14A, NPM2, VPS26A, CDX1, NOP2, REG1B, INTS10, GLOD5, ACSBG2, WT1, LINC00543, ENOX2, NEK3, MROH2A, RNF6, STIL,
UBE2D1, COA3, CYP20A1, KCNQ4, KLK1, HAUS7, LRRCC1, HMGCR, EFCAB14, DECR2, CBLIF, ATPAF1, HMGCS1, PHB1, C1orf174, FAM120B, FZD5, LEAP2, PMM2, NUDT16L2P, CERS6, PGP, HTR1D, GPR35, APOA2,
MRPL2, CCDC170, EFCC1, LRRC19, FLVCR1, LGALS2, PKP2, CXADR, IYD, MTMR11, HTATSF1, C9orf152, PDSS1, NAT2, MYO1A, RNF186, CYP51A1, HNRNPLL, ORC6, APOBEC1, LOC100507520, RPP38, SETD6, LINC00526, LPIN3,
POFUT3, ALDH9A1, DDX28, PIK3CD-AS1, NSMCE4A, PRPS2, SMOC2, MTCH2, LSM4, GPA33, UBXN4, USP9X, MRS2, MTCP1, ABHD12B, FRAT2, PSMC2, RIPK3, ILDR1, STEEP1, SLC35A3, CXCR3, ETS2, SYNGR4, ARSL,
PFKL, RNF135, GFM1, GSTK1, REG1CP, ANKRD40CL, PTPRO, LINC01023, MTPAP, SLC9A2, ATE1, LOC100652770, NDC1, RRP1, GGCT, TRIAP1, PHGR1, TTC13, DAZAP1, PLPP2, RLIG1, TTC9B, SDAD1, RRP9, LOC100507501,
LOC100505666, GPD1, MCAT, HOMEZ, PADI3, PYM1, ADSS1, SEH1L, MAP7, GRTP1, ZDHHC6, TUBAL3, FAHD1, PIWIL2, STX10

Low expression (166):
MAP7D1, FMR1, DICER1, FLCN, SLC4A7, SEC14L1, ZBTB4, CDS2, PPP1R18, SGCG, RIOK3, SEC31A, FER, USP35, HCFC2, DNAI2, LOC100505564, MINDY2, MPRIP, SKIC3, NAT14, PANK2, B2M, LPAL2, HLA-DRB6,
IGF2R, CERCAM, RAB14, S100B, CCND3, HOOK3, BEX3, TP53INP2, ITK, PDILT, PIAS3, ZNF624, CBLN2, DDRGK1, ZNF747, WDR47, MAP2K4, TMEM268, ENTREP3, KATNAL1, SENP5, ZFY-AS1, SLC39A13, ZFYVE1, FNDC9,
GRIK1-AS2, GAMT, ZBTB43, IFI6, RB1CC1, UGT2B17, OAZ2, SHPK, SERINC3, MACF1, GNB5, MAP3K7CL, PI4KB, KRT34, SECISBP2L, PHF21A, TMEM74, ASAP1, KCNV2, OR8G1, TMEM167B, GCNA, SIRT4, OR2S2, HIPK1,
ACTN3, RNF24, LYST, VPS37D, ZNF876P, SLC36A4, BTBD10, PKN1, DRD3, RPL13P5, USP22, MAP3K3, PACS1, MTNAP1, C1orf87, STOML1, MEIS2, C18orf54, ZNF497, DUOX1, AP5S1, MCRIP1, CRY2, WDR13, KLHL5,
PEX16, TCP11L1, UBE2L6, PHF1, SNHG32, WARS2, UGCG, LTN1, SLC2A2, KRTAP3-2, MTLN, RNF215, LIM2, HSPH1, LRRC8A, DYNC1I1, GSDME, AP1M1, ST6GALNAC6, PPM1K, YPEL5, MCF2, RBMS1, SLC25A30, RNF19A,
CYB5R3, BNIP3L, SNRK, ADPRM, BAD, PAX7, ZC3HAV1, USP11, TMEM263, TXNDC9, ASXL1, RAD51D, VAT1, TIAM2, TBC1D19, IDS, SPART-AS1, GDAP2, ZNF473CR, FAM234B, TGIF2, MINDY1, ASAP1-IT1, GOLGA6L2, ANKRD26P3,
CHD3, STRADA, OPCML, CTIF, PRSS50, CDK5RAP2, DNAJC5, CALHM1, CHST7, MAPK10, GNAI3, CAMSAP1, ATOSA, KIF3A, NDST4, WDR91
